Set: EF-hand 6
Species: Homo sapiens
Database: Enrichr library Pfam Domains 2019
Set type: genes whose proteins contain a domain or belong to a family
Resource: https://pfam.xfam.org/

Genes (15):
- MYL10 (myosin light chain 10)
- SRI (sorcin)
- CALB2 (calbindin 2)
- MYL6 (myosin light chain 6)
- MYL12B (myosin light chain 12B)
- EFHD2 (EF-hand domain family member D2)
- MYL12A (myosin light chain 12A)
- MYL5 (myosin light chain 5)
- MYL2 (myosin light chain 2)
- MYL1 (myosin light chain 1)
- MYL11 (myosin light chain 11)
- NOX5 (NADPH oxidase 5)
- PEF1 (penta-EF-hand domain containing 1)
- CALB1 (calbindin 1)
- MYL9 (myosin light chain 9)
